Organism: Homo sapiens
Source: Gene Ontology annotations
Aspect: biological process
Evidence codes: IBA biological aspect of ancestor; IDA direct assay; IEA electronic annotation; IMP mutant phenotype; ISS sequence or structural similarity; NAS non-traceable author statement

Genes annotated directly (19):
- AGO1 (argonaute RISC component 1): involved in, IMP PMID:22795694; NAS PMID:28781232
- AGO2 (argonaute RISC catalytic component 2): involved in, IDA PMID:19966796; IDA PMID:23661684; NAS PMID:28781232
- AGO3 (argonaute RISC catalytic component 3): involved in, IMP PMID:22795694; NAS PMID:28781232
- AGO4 (argonaute RISC component 4): involved in, IMP PMID:22795694; NAS PMID:28781232
- DICER1 (dicer 1, ribonuclease III): involved in, IDA PMID:15973356; IMP (has output RNAcentral:URS000055128B_9606; occurs in microvascular endothelial cell) PMID:23322395; IDA PMID:23661684; IMP (has input RNAcentral:URS0000315338_9606; causally upstream of negative regulation of tumor necrosis factor production; has input RNAcentral:URS0000209905_9606; causally upstream of negative regulation of tumor necrosis factor production) PMID:26435691; 1 more
- DROSHA (drosha ribonuclease III): involved in, IEA
- H19 (H19 imprinted maternally expressed transcript): involved in, IMP (has input RNAcentral:URS00004E5112_9606; occurs in hepatocyte) PMID:31574452
- PRKRA (protein activator of interferon induced protein kinase EIF2AK2): involved in, IDA PMID:23661684
- PUM1 (pumilio RNA binding family member 1): involved in, IMP PMID:28431233; IBA
- PUM2 (pumilio RNA binding family member 2): involved in, IMP PMID:28431233; IBA
- SNIP1 (Smad nuclear interacting protein 1): involved in, IMP PMID:18632581
- SPOUT1 (SPOUT domain containing methyltransferase 1): involved in, IMP PMID:28431233; IBA
- TARBP2 (TARBP2 subunit of RISC loading complex): involved in, IDA PMID:15973356; IDA PMID:23661684
- TNRC6A (trinucleotide repeat containing adaptor 6A): involved in, NAS PMID:28781232
- TNRC6B (trinucleotide repeat containing adaptor 6B): involved in, NAS PMID:28781232
- TNRC6C (trinucleotide repeat containing adaptor 6C): involved in, NAS PMID:28781232
- TRIM71 (tripartite motif containing 71): involved in, IMP PMID:28431233
- ZC3H7A (zinc finger CCCH-type containing 7A): involved in, IMP PMID:28431233; IBA; IEA
- ZC3H7B (zinc finger CCCH-type containing 7B): involved in, IMP PMID:28431233; IBA; IEA

Complexes and other annotated entities (5):
- RISC-loading complex, TARBP2 variant: involved in, IDA PMID:23661684
- miRNA RISC complex, TNRC6C variant: involved in, NAS PMID:28781232
- RISC-loading complex, PRKRA variant: involved in, IDA PMID:23661684
- miRNA RISC complex, TNRC6A variant: involved in, NAS PMID:28781232
- miRNA RISC complex, TNRC6B variant: involved in, NAS PMID:28781232

Further genes annotated to more specific terms (19):
- ADAR (adenosine deaminase RNA specific)
- BCDIN3D (BCDIN3 domain containing RNA methyltransferase)
- DDX5 (DEAD-box helicase 5)
- DGCR8 (DGCR8 microprocessor complex subunit)
- HNRNPA2B1 (heterogeneous nuclear ribonucleoprotein A2/B1)
- LIN28A (lin-28 RNA binding posttranscriptional regulator A)
- LIN28B (lin-28 RNA binding posttranscriptional regulator B)
- METTL14 (methyltransferase 14, N6-adenosine-methyltransferase non-catalytic subunit)
- METTL3 (methyltransferase 3, N6-adenosine-methyltransferase complex catalytic subunit)
- NCBP1 (nuclear cap binding protein subunit 1)
- NCBP2 (nuclear cap binding protein subunit 2)
- PUS10 (pseudouridine synthase 10)
- SMAD1 (SMAD family member 1)
- SMAD2 (SMAD family member 2)
- SMAD3 (SMAD family member 3)
- SRRT (serrate, RNA effector molecule)
- SRSF3 (serine and arginine rich splicing factor 3)
- TUT4 (terminal uridylyl transferase 4)
- TUT7 (terminal uridylyl transferase 7)

GO term: miRNA processing
A process leading to the generation of a functional miRNA. Includes the cleavage of stem-loop RNA precursors into microRNAs (miRNAs). miRNAs are a class of small RNAs that primarily silence genes by blocking the translation of mRNA transcripts into protein, or by increasing the degradation of non-protein-coding RNA transcripts.
Identifier: GO:0035196
Synonyms: gene silencing by miRNA, production of miRNAs; microRNA biogenesis; microRNA processing; microRNA-mediated gene silencing, production of microRNAs; miRNA maturation; miRNA-mediated gene silencing, production of miRNAs
Parent terms: is a regulatory ncRNA processing
Child terms with annotated genes: primary miRNA processing (14); pre-miRNA processing (14)
